Phenotype: lymphatic branchial arch 1
Species: Danio rerio
Database: ZFIN single-gene phenotypes, by affected structure or process
Description: Superficial lymph vessel that is part of pharyngeal arch 3.   The vessel sprouts from the lateral facial lymph vessel.
Identifier: ZFA:0005832
Synonyms: LAA1
Parent terms: is a anatomical entity; is a lymph vessel; part of pharyngeal arch 3; part of pharyngeal vasculature; part of facial lymphatic network
Aspect: zebrafish anatomy

Genes whose perturbation gives this phenotype (1):
- mafba (MAF bZIP transcription factor Ba): (endothelial cell decreased amount) mafba<uq4bh/uq4bh>; nz101Tg ZDB-PUB-150809-5
